Organism: Mus musculus
Source: TransmiR v3, literature

Activated microRNAs (7):
- mmu-mir-130a: PMID 26436920
- mmu-mir-122: Sertoli cells, ChIP; PMID 33827415
- mmu-mir-124a: RAW264.7, Luciferase reporter assay; PMID 29340098
- mmu-mir-200b: MLO-Y4, ChIP, Luciferase reporter assay; PMID 37165386
- mmu-mir-545: MC3T3-E1, ChIP, Luciferase reporter assay; PMID 31327495
- mmu-mir-144: N1511, ChIP; PMID 34730058
- mmu-mir-204: HEI-OC1, ChIP, Luciferase reporter assay; PMID 33614251

Transcription factor: Sp1 (trans-acting transcription factor 1)
